Set: PMC2913069__F1
Species: Homo sapiens
Database: Harmonizome dataset PFOCR Pathway Figure Associations 2023
Description: Interconnected pathways that cause bone marrow failure (Pathway Figure Optical Character Recognition, )
Study: PMC2913069
Link: https://pfocr.wikipathways.org/figures/PMC2913069__F1.html
Set type: pathway

Genes (39):
- SBDS (SBDS ribosome maturation factor)
- TINF2 (TERF1 interacting nuclear factor 2)
- DKC1 (dyskerin pseudouridine synthase 1)
- TERF1 (telomeric repeat binding factor 1)
- FANCE (FA complementation group E)
- POT1 (protection of telomeres 1)
- PINX1 (PIN2 (TERF1) interacting telomerase inhibitor 1)
- RPS26 (ribosomal protein S26)
- GAR1 (GAR1 ribonucleoprotein)
- RPS24 (ribosomal protein S24)
- SDS (serine dehydratase)
- TERF2IP (TERF2 interacting protein)
- RPS7 (ribosomal protein S7)
- FANCA (FA complementation group A)
- RPL35A (ribosomal protein L35a)
- RAD51 (RAD51 recombinase)
- ATM (ATM serine/threonine kinase)
- FANCM (FA complementation group M)
- TERT (telomerase reverse transcriptase)
- NHP2 (NHP2 ribonucleoprotein)
- RPL11 (ribosomal protein L11)
- FANCG (FA complementation group G)
- FANCF (FA complementation group F)
- FANCI (FA complementation group I)
- RPL5 (ribosomal protein L5)
- TPP1 (tripeptidyl peptidase 1)
- NOP10 (NOP10 ribonucleoprotein)
- RPS19 (ribosomal protein S19)
- RPS17 (ribosomal protein S17)
- TERF2 (telomeric repeat binding factor 2)
- FANCB (FA complementation group B)
- FANCD2 (FA complementation group D2)
- BRIP1 (BRCA1 interacting DNA helicase 1)
- RPS10 (ribosomal protein S10)
- FANCC (FA complementation group C)
- BRCA2 (BRCA2 DNA repair associated)
- PALB2 (partner and localizer of BRCA2)
- ATR (ATR checkpoint kinase)
- FANCL (FA complementation group L)
